Transcription factor: CEBPA (CCAAT enhancer binding protein alpha)
Organism: Homo sapiens
Source: ChEA3, ReMap ChIP-seq library
Content: genes near the strongest ChIP-seq peaks of the factor, merged over experiments

Putative targets (1453):
MT-CO1 MT-TY MT-TC MT-TN MT-TA MT-TW MT-TS1 MT-TD MT-CO2 MT-ND2 MT-TM MT-TQ MT-TK MT-ATP8 MT-TI MT-ATP6 MT-ND1 MT-CO3 MT-TL1 MT-TG MT-ND3 MT-TR MT-ND4L MT-ND4 MT-RNR2
MT-TV MT-TH MT-TS2 MT-TL2 MT-ND5 MT-RNR1 MT-TF MT-ND6 MT-TE MT-CYB MT-TT MT-TP LINC01554 FGA IRF2BP2 LINC00184 FGG PLIN2 PLD1 FGB DUSP6 USP3 TRIB1 MALAT1 MIR21
RNU6-450P LYRM1 GLRX ERI2 DCUN1D3 SNORA14A ALAS1 HP BHLHE40-AS1 BHLHE40 TECTB SNORD3J SNTB1 MIR4651 TGM3 MIR4505 MIR6715A APOC4 APOC4-APOC2 LINC02288 HNRNPF PTK2B TRIM35 NEAT1 SMAD3
STAT3 FTH1 EPAS1 RNU1-88P ALDOB DHCR24 NFIL3 SESN2 APOC2 ZKSCAN1 RN7SL551P TBC1D14 ACSL1 TGFBR2 HPR FOXO3 MIR3128 SORL1 B4GALT1-AS1 AGT MIR612 APOC1 B4GALT1 C1RL-AS1 MIR3925
NR1D1 C1R ZFP36L2 PYGL C1RL SNORA50C IRF2BPL RNU7-14P SNORD104 LINC01126 SNHG25 LINC01354 IL6R-AS1 IL6R RNA5SP40 MRPL53 RN7SL636P ROCK2 CAT TTC31 CCDC142 H2BC15 TMEM212 SPATA2 H2AC15
FOS ST3GAL1 PLRG1 RNU4ATAC15P ATF7IP2 GASAL1 CHKA LRAT H4C12 COQ10B ID1 C3 LINC02539 ENO1-AS1 ENO1 RNU6-1029P LINC01620 MIR3193 MIR6791 CD14 APOC3 GPR108 RNU6-951P MOGS TMIGD1
TRIP10 GPT2 QNG1 CCNL1 IL1R1 MSL1 RNU6-990P FOXF2-DT POR STOM APOA4 ERRFI1 NAIF1 SLC25A25 SEPHS2 TTPAL TENT5A RNU6-304P SOS1 STBD1 LINC01991 IL17RE BCL2A1 APMAP IL1RAP
LINC01220 PDYN-AS1 HERPUD1 MIR5591 MIR6728 LINC00921 ZNF263 PSAT1 PAFAH2 RNU7-195P UPP2-IT1 MARVELD1 ACOX1 APOA1-AS NHERF1 ZNF281 MIR3615 TEN1-CDK3 TEN1 RN7SL123P MIR3692 FAM50B RNU6-485P LINC01132 CFLAR
MPO NCOA4 FST SLC13A5 ESRRA EGOT MGME1 SNX5 MEFV GPX1 APOA1 SLC38A2 RN7SL200P ITGAL MBNL1-AS1 MIDEAS CDK3 LINC00189 RNU6-1079P XBP1 KYNU TMCO6 LINC01564 TRMT112 PRDX5
BACH1 SNORD17 PTP4A1 ALDH3A2 TXNIP COPZ1 NFE2 PANDAR LINC00862 CLPTM1 H4C11 ZNF487 ZMIZ1 CXCL8 SNORD118 SF3B1 VAMP2 ATP5IF1 DENND4A ARHGAP26-IT1 AVPI1 SIAH2-AS1 CDKN1A PNLDC1 PER1
APOE MIR3945 WBP1 CBX4 CLIP1-AS1 ZMIZ1-AS1 DLGAP1-AS2 TMEM107 TMED10 BYSL MED20 RN7SKP223 SLC2A2 TGM2 ACOX2 MRPL18 KLB TCP1 RNU6-1031P CNPY3 MIR3945HG POLR2E PIM1 SIAH2 RNU6-26P
LDLR MMD CDC123 RNU6-950P NUDT5 TMEM123 CATSPERZ ABTB2 VNN3P GCLC SGK2 JAGN1 CXCL2 GSR C2orf76 DBI IFIT1B TM4SF1 PCBP1-AS1 NR0B2 TM4SF1-AS1 MRPS15 TAT TNFSF10 TRAF3IP2
DENND1A ATXN1 HHEX INO80B-WBP1 ABLIM3 INO80B MTARC1 SERPINB1 NAT9 PTP4A2 SLC38A12 FZD5 MIR200CHG SIRPA SLC16A5 RNU6-971P MIR200C CS ADORA2A-AS1 PPTC7 FOSL2 MIR141 TMEM33 ANKRD40 PDS5A
APBB1IP SNORA29 FOXQ1 PRRC2B LINC01816 DRC7 SPATS2L IMPA2 CTSB GLDC CASS4 UPB1 H2AC16 RNU1-7P GPATCH3 FGL1 RNF114 RNU6-1285P UBXN8 RNU6-384P IFNAR2 ERN1 HINT3 LINC01800 NUDC
RNA5SP146 DLGAP1-AS1 LBX2-AS1 SIK3 ALDH2 UBC H2AC7 H2BC7 CITED2 MIR7-1 NUPR1 SEC62-AS1 MTHFD2L NDEL1 ASB13 H6PD ILRUN BCL2L10 LRP1 TXNDC11 FILNC1 SCARNA12 H4C5 MRPS23 H3C4
HJV GPX4 TNFRSF1B MIR7846 LBX2 TAT-AS1 ALDH1A2 SNX1 SAA2 SAA2-SAA4 RNA5SP333 CIAO2A H1-5 RHOA-IT1 MTSS1 LIPC-AS1 DNAJC8 FEM1B IGF2R MLNR RNU1-70P ZNF19 ESYT1 MIR5188 ZC3H10
SERPINA3 RNF157 CCDC163 MMACHC NEDD9 TNFRSF10B MAP3K5 USP4 MTG2 CEBPB RNU2-61P RNU6-433P STAT6 LIPC RNA5SP351 SNORA31 CEBPB-AS1 FAM174B RNU6-406P SLC25A33 LINC01714 CAPZA2 RN7SL607P PTPN6 PRMT5-AS1
RNU7-1 BORCS6 RN7SKP224 DIXDC1 RN7SKP16 METTL9 TPT1-AS1 TPT1 RBM23 DKK4 YES1 PHB2 LINC01503 ZXDC C12orf57 RNU6-1061P MIR4645 EMG1 CALML3-AS1 YAP1 PRDX1 MIR2117 LINC01913 MAP4K4 JAML
MIR2117HG EXTL1 MLLT10 AFF1 MSMB TNIP1 ACSS1 PDZD8 RNU6ATAC32P RPL41 CNST EDEM1 RNU6-921P MPC1 CRYAB BCL3 TFB2M VNN1 LINC01702 IFIT1 KCNE1 MIR4687 CLIP1 SRSF3 MIR1915HG
SNORA20 LINC01303 ALB MIR1915 RNU7-61P LINC01910 RNU6-454P IDH1-AS1 RN7SKP259 MAP3K8 RNA5SP341 DENND10 CNPY2 DCBLD1 CSF3R SEC24A ATP6V1G1 RTN4RL2 TMEM268 SLC25A19 NR1H4 SPEN RNU6-742P P4HB IL10RB-DT
NEK6 IL10RB LRG1 LINC00426 SKIDA1 CCL20 LINC01348 CDT1 TMEM72-AS1 ITGB2-AS1 ALAD TPD52L2 SAR1B RASSF4 DUSP1 CALML3 ZCCHC8 RNA5SP192 H2BC14 STIM1 ANKRD13D SH3BP5 SAA1 MCL1 GRK2
FMNL1 RNA5SP334 H2AC14 RNU4-60P RNU6-253P ZNF516 NBEAL2 RNU6-1311P SPC24 FBXO31 ADH4 CPB2 ZNF516-DT IK ACLY RN7SL517P GPAM SAA4 ODAD4 H3C11 TRERNA1 FARSA ADAMTSL4-AS1 RMDN2 TFIP11
H4C4 H3C2 ORM2 AP5B1 LUC7L3 RAB1A RNU6-968P SLC43A3 SNHG16 RBP5 AFP MTUS1 MIR6810 RNASE8 H4C2 LBR H2AC4 SLC39A14 CALR ANO6 ATN1 MAP1LC3B ITM2B LINC02362 LINC01093
HNMT FARSA-AS1 RNU6-574P LINC02265 ANG LAMTOR4 LINC02363 RNASE4 HMGCS2 SNORD1C H2BC8 SLC25A42 ZNF217 LPIN2 DHX8 NDUFA2 MIR5702 OAF PCBP1 ROS1 KIFC3 SYNGR2 MIR3655 H2AC8 GAPLINC
PCGF1 IL17RC BEST1 ORM1 CFAP418-AS1 ALG9-IT1 NPC1 MRPL15 CREG1 ADGRG3 SYS1 TMBIM1 CYP1B1 ARHGAP17 CLSTN3 CCDC12 TNFRSF1A H4C13 ZNF395 PLIN5 PTGR1 NABP1 KLF6 C6orf141 MIR590
CAVIN1 MIR6515 MIR3605 ZNF189 SDC4 PTTG1IP PANK1 DEPP1 CYGB G6PC1 CLDN1 C10orf105 CLDN16 NAB2 C11orf52 RN7SL600P ATRAID GNMT SNORD1B ATP5PD ATP11A NUMB RAB6A RNU6-887P ITGB2
MIR5695 MAT1A PRDX3 VSIR LINC00671 ZFYVE27 MAPK14 MRPL50 SYCE2 RNU4-9P C9orf43 FETUB SNORD1A NEMP1 LIVAR DDIT4-AS1 SPTAN1 EML4 LINC02422 LINC00880 CDS2 EHF PCM1 PCNA RN7SKP57
GTF2I POLE3 TRA2B TLR9 LINC01909 PTCRA KDM4B RAB4A MIR6883 SYS1-DBNDD2 LINC01485 HM13-AS1 PPP2R5A SCARB2 NR6A1 DOCK5 FAM47E RNU6-1257P ACVR1B CPM SH2D6 SFXN1 RN7SL391P RNU2-31P LYN
KCNK4 KIF27 TACC1 LINC01792 LYZ CAPG ADORA3 MTARC2 RNA5SP44 RNA5SP111 PRKAA1 CCDC88B PRM2 PELO RNU4ATAC14P AHSG ITGA1 RN7SL473P ETF1 TESK2 RNU6-287P LINC01089 RHOF SETD1B SEC62
DDIT4 RN7SKP256 ABHD16B ASCC2 CLN6 CYP3A43 CEP120 ZNHIT2 CPT1A SP1 DCTPP1 RNA5SP447 SLC7A2 RN7SL303P UPK2 APOB OSCP1 PPP1R21 MIR4669 NQO2 BMF-AS1 RALGAPA2 SLC5A6 APRT LINC01011
PRM3 ITGB3BP LINC01977 PRM1 BCO2 HSD17B2 SLC17A2 RNU6-1005P MIR4470 STRN3 CSTF1 H3C10 RETN LINC01298 SNX27 AURKA LINC01273 CSRNP2 BCL9L CASP10 ASPH RNU4-63P RNU6-196P EIF4H LINC02913
LATS2 ACACB RNU6-882P SLC26A8 PTEN SIRPB2 WWTR1-IT1 MRPL49 EPC1 FAU KLLN LINC01960 LAT2 RNU6-927P AGPAT2 MIR8085 MBNL1 ECHDC2 SCP2 ARID5B DGKZ HEXIM2 ZHX3 SLC1A4 CASC3
PRMT5 MBD6 ATP2A2 ZNRF3 DDIT3 H4C1 MAPKAPK3 LINC01476 SLA SMYD1 NCEH1 PGM1 LRIG1 MYEOV CARHSP1 SPSB1 COX19 LRRC2 ANKRD23 LINC01625 ZNF22 CISH AP4S1 ANKRD39 S100P
LINC00676 ELOVL5 LINC01344 CDC42EP4 SYVN1 PDXK TTC39C-AS1 H2BC3 TK1 ACTN4 FBXO48 STAT1 VAMP5 MIR28 LRRC8A AFMID LGALS3 MIR6751 RNU4ATAC18P MIR7155 ARNT NFIA-AS1 APLF WDR74 RNU2-2
KYAT1 LINC01547 RNU7-45P SLX9 ZNF22-AS1 RAB20 MIR616 NFKBIA ID2 NR2F2-AS1 TNP2 PLEKHG2 YWHAG SERPINB2 MIR4492 TRIM55 MIR4632 RAD23A PRAM1 GDF15 FBXL5 ZBED11 QKI PROSER2 DCAF11
CAHM H3C3 ANPEP ENO2 OLFML2A SERPINB10 LINC02481 LINC00885 PPP1R27 CHRNA9 H3C1 KIF3C FNDC3B NR2F2 ENC1 MIR1284 GM2A MIR4530 CIB3 MIR1244-1 RNU6-810P H2AC13 AGTRAP HSD17B11 RNU2-23P
TCF23 AGBL2 PCK2 TEX12 RHOBTB2 HPD B4GALT5 H4C9 ATP13A3 HEXB RNU6-1062P NRL TM7SF2 H2BC13 OIP5-AS1 PTMA DOP1B DNAJC25 ID2-AS1 AIG1 DNAJC25-GNG10 CDK9 MIR3960 PCK1 WIPI1
RN7SL573P RNU7-156P KLF2 CEBPA SERPINB8 APOA5 RTKN MCEMP1 SLC45A3 RNU4-2 OVOL1 RNU4-1 AHCYL1 ANKRD11 MIR122 SNRPD3 SPG7 ZC3HAV1 VAMP1 LINC02289 ARHGAP21 GRK5 CDC37L1-DT CAMK2G LINC01705
CDC37L1 CPVL CXCL17 HADH CEBPA-DT GUCD1 PCYOX1 DENND2D TMED2 RNU6-548P CP ERI1 AGFG2 MIR148B ASAP3 MIR6732 PNRC1 GPN2 MIR4780 SRP9 PPP1R3G LRP1-AS RAB43 UTRN CRIPTO
ZFP36 IL27 IFNGR2 SLC22A16 MIR4257 MBLAC1 RNASE7 UBALD2 RNU6-547P H3C6 TMEM169 ENSA IL18 FPGS SNORD13 TTI2 A2M ZSCAN21 SPRY4-AS1 PNP RN7SL121P MIR4658 C9orf152 NFX1 PRR13
GRK5-IT1 CHI3L2 LINC01127 F5 RNU7-179P MIR7850 ARHGEF40 PECR LINC02132 C2orf72 C8B PGCKA1 PPIF RSRC2 KCTD6 CCR7 FURIN RNU7-171P CHD2 OLMALINC SFXN4 NDRG2 TMEM78 MCRIP1 ISM1-AS1
RNA5SP216 TNFAIP3 RNF149 KRCC1 KNTC1 RASSF5 SZRD1 MIR1469 ARMH1 RNF222 DBN1 UQCRQ TRAFD1 ADM MIR6886 DDI2 AMPD3 POLB TYROBP MIR5696 MGST3 CPE TMEM53 FBXO42 RNU6-491P
HELZ CATIP SPRY4 MIR3189 RHOG CFLAR-AS1 PROX1 PXK LITAF ZC3H12A EEF1E1-BLOC1S5 SAMHD1 RNU1-109P EEF1E1 GDF9 LINC00908 LITATS1 PAQR7 LINC00607 LINC00844 ELL2 CATIP-AS2 ADAP1 CDC42EP1 RN7SL688P
LINC00572 CIDEC DHRS3 IKBKE-AS1 H1-1 FAM240A ADAMTSL4 HSPB2-C11orf52 TMEM170B PAQR8 MIR7973-1 CASC19 RNU7-103P CCNI MIR3175 ZNF414 ITIH2 HMGN4 LINC01730 ABT1 DHRS9 RAB8A TBL2 LGALS2 PGD
EEF1A1 ST14 RN7SL363P DNAAF2 SMIM3 NOD2 XRCC5 EGLN2 TLX2 DNAJC5 DHODH TCIM STX5 VPS37B ZBTB44 UGP2 TRIM2 AZGP1 H2BC12 RNU1-38P TRAPPC5 CPD MIR1285-2 H2AC11 YPEL2
HSPB2 UBE2V1 CXADR ELAPOR1 SCARB1 SPAG9 FGGY RAF1 TTC39B CFAP276 DCTN4 CLMN MIR3163 VCL ARSB ASPRV1 ZHX2 H2AC12 ITPR2 TRAPPC14 MGST1 RN7SL126P LINC02015 NFIC H2BC11
RBM39 SLC35B1 WWTR1-AS1 SRRD SHROOM1 HPS4 ETV6 CEBPG VTRNA2-1 SCARNA2 RPL22L1 SNAPIN LINC00504 BCL6 PACSIN2 RAB10 RN7SL251P TBC1D4 BAD TGFBI GLRX5 LONP2 MIR3143 SGF29 SMIM14
PEDS1 ZNF629 MIR4802 PEDS1-UBE2V1 RNU6-792P SCARNA13 NCF2 RAB44 SLC38A4 RNA5SP96 ZRANB1 FLNB-AS1 ST3GAL2 TRAK1 SNORA4 NID1 CYP2W1 CYB5A SNORA63 RNU6-1216P IDH1 G0S2 NUDT7 SIRT4 SNORA81
MIR1248 IFNGR1 STARD10 LINC00656 CSK MRPL55 C1orf35 MIR3620 SGTA KPNA7 SUGP2 MIR5190 TFRC TPM4 CYFIP2 DENND3 ZC3H7A MIR4729 NFE2L2 WTAP PIKFYVE AGPS LINC00299 RRBP1 RN7SL681P
DSP MIR6758 PHF20 EPDR1 ANXA2R GPR141 LINC02099 FRMD8 SRI CITED4 GADD45A ARAP1 EXT1 IRAK2 SH2D3C SNORD2 LGR4 ARMC6 AGXT2 CALM2 CYP4F3 TMEM205 MIR378A SMCO4 TRPM2
SNHG10 RAB3D HCST SPATA6L LENEP FLAD1 RAB11FIP1 PROX1-AS1 OVOL1-AS1 LINC00544 HMOX1 LINC00589 CCDC69 RNA5SP127 DNASE1L3 CCDC159 TNS3 ANO10 CRYZL2P-SEC16B CATIP-AS1 MIR6779 CTDSP2 PDCD4 SBF2 RN7SL749P
NFKBID RTN3 RN7SL197P PDCD4-AS1 STK17A SYT17 CBR3-AS1 ZBTB43 MBP TOB1 AKIRIN2 RNU1-62P TOMM40 DAPK2 RNY4P6 ECH1 CBR3 PPP1R12B DCDC2 HSPA5 MIR4714 BICDL3P TSPOAP1 PA2G4 LSM4
RNU6-497P RN7SL297P EIF4A2 ATP13A3-DT SNORA28 RAP1A HDAC11-AS1 ZBTB1 EIF5 MIR3679 HDAC11 CABLES1 MIR6730 RNU6-919P DOCK4 RNA5SP184 RCBTB2 HEXIM1 ZNF277 TRMT11 SNORD63B PFDN1 TOB1-AS1 MIR6076 CETP
BCAR4 HSPB1 DNM2 PIEZO1 S100A12 RNA5SP110 KAAG1 PGPEP1 MRFAP1L1 RPL9 PPP4R3A ADGRG6 PTPN12 LIAS MIR29B2 SLC17A3 MPPE1 MIR638 CDADC1 ZBTB7B MIR29C KPNA1 RAD23B ITPRIP SDE2
LINC01855 RN7SL494P ARHGAP45 TGOLN2 ZBTB25 TMEM230 DNAJA1 REG4 HDHD3 RNA5SP497 RN7SL734P AURKB APTX HLX-AS1 ABHD5 COBLL1 IL40 ARIH2 RBP4 VDAC3 SNORD63 PC KDF1 CYBB ABHD11
PAK1 PITPNM2-AS1 RN7SL265P RN7SL750P LINC01101 CHCT1 PISD MIR4692 TRIM8 SLC25A37 MIR103A2 SCCPDH IL1A ARHGDIA RNU6-391P PGRMC2 MIR26A2 THOP1 TSPOAP1-AS1 PEBP4 ARIH2OS CST3 ZNF230 MILR1 SLC13A3
PPARGC1B PPM1B UBAP1 TAPBPL PTRH2 LINC01700 HGD TASOR2 RNU4-39P CD27-AS1 CTR9 SH3PXD2A LINC01614 ZP3 MINDY1 TIA1 ST6GALNAC2 PRUNE1 RNF216-IT1 RNU6ATAC18P PRRG4 C2orf42 CAPN9 RUFY3 CRYZL1
RN7SL63P RNU6-10P HEBP2 RBM14 RBM14-RBM4 MIR142 ZPR1 IGSF6 RN7SL513P MIR1827 UBE2T CD68 LLPH LLPH-DT SCYL1 PRDM10-DT RN7SL163P RBCK1 PRDM10 ERO1A LINC02432 FILIP1L TXLNG TPCN1 DRC10
PARD6B MIR4775 HLX
